# TG(24:0/20:2n6/20:3n6)

Organism: Homo sapiens
Source: Harmonizome dataset HMDB Metabolites of Enzymes
Set type: metabolite
Association: protein-metabolite associations by manual literature curation
Measurement: association by literature curation

Genes (34):
LPL LIPF MOGAT3 LIPE CPT2 APOA1 PNLIP MOGAT2 APOC3 LIPA CEL CPT1A MTTP MOGAT1 APOA4 DGAT1 PNLIPRP1 CPT1B PNLIPRP2 APOE DGAT2 CES1 PNPLA3 SLC27A1 PNPLA4
APOA5 LIPC LIPG MGLL CETP APOB PLB1 P4HB CD36

Link: http://www.hmdb.ca/metabolites/HMDB47425
